Relations of Saccharomyces cerevisiae MND1 in curated interaction databases, through Pathway Commons

MND1 interacts with ARL3 (IntAct) [PMID 10688190].